Organism: Homo sapiens
Source: GenCC gene-disease validity submissions

Genes (4):
- GAS1 (growth arrest specific 1): limited (autosomal dominant, ClinGen) PMID:17504940 PMID:17525797; limited (autosomal dominant, PanelApp Australia) PMID:20583177 PMID:21842183
- SCN7A (sodium voltage-gated channel alpha subunit 7): limited (autosomal recessive, PanelApp Australia) PMID:32732226
- DISP1 (dispatched RND transporter family member 1): limited (autosomal dominant, ClinGen) PMID:19184110 PMID:20799323; limited (semidominant, Illumina) PMID:12421714 PMID:19184110; strong (autosomal dominant, PanelApp Australia) PMID:19184110 PMID:23542665; strong (autosomal recessive, PanelApp Australia) PMID:19184110 PMID:23542665
- PTCH1 (patched 1): limited (autosomal dominant, Illumina) PMID:8906794 PMID:11941477; limited (autosomal dominant, ClinGen) PMID:10395791 PMID:17001668

Disease: holoprosencephaly
Identifier: MONDO:0016296
